Gene set: Cystadenofibroma
Species: Homo sapiens
Database: Harmonizome dataset DISEASES Text-mining Gene-Disease Association Evidence Scores 2025
Description: An adenofibroma that is composed_of epithelial ovarian tissue. (Human Disease Ontology, DOID_5482)
Set type: disease
Association: gene-disease associations from automated text-mining of biomedical literature
Measurement: association by text-mining

Genes (41):
- PAX8 (paired box 8)
- KRT7 (keratin 7)
- WT1 (WT1 transcription factor)
- CALB2 (calbindin 2)
- KRT20 (keratin 20)
- MME (membrane metalloendopeptidase)
- KRAS (KRas proto-oncogene, GTPase)
- GATA3 (GATA binding protein 3)
- TP53 (tumor protein p53)
- BRAF (B-Raf proto-oncogene, serine/threonine kinase)
- KRTAP4-3 (keratin associated protein 4-3)
- ARID1A (AT-rich interaction domain 1A)
- CDX2 (caudal type homeobox 2)
- KMT5A (lysine methyltransferase 5A)
- FOXL2 (forkhead box L2)
- WFDC2 (WAP four-disulfide core domain 2)
- MUC16 (mucin 16, cell surface associated)
- PGR (progesterone receptor)
- CARD19 (caspase recruitment domain family member 19)
- C2CD4D (C2 calcium dependent domain containing 4D)
- PRRT1 (proline rich transmembrane protein 1)
- AFP (alpha fetoprotein)
- SPOP (speckle type BTB/POZ protein)
- BRCA1 (BRCA1 DNA repair associated)
- TRIP6 (thyroid hormone receptor interactor 6)
- ZNF708 (zinc finger protein 708)
- AMH (anti-Mullerian hormone)
- ZFY (zinc finger protein Y-linked)
- KRT5 (keratin 5)
- PAX2 (paired box 2)
- PIK3R1 (phosphoinositide-3-kinase regulatory subunit 1)
- NCAM1 (neural cell adhesion molecule 1)
- LRRC39 (leucine rich repeat containing 39)
- POLD1 (DNA polymerase delta 1, catalytic subunit)
- ESR1 (estrogen receptor 1)
- NAPSA (napsin A aspartic peptidase)
- OVGP1 (oviductal glycoprotein 1)
- TG (thyroglobulin)
- BRCA2 (BRCA2 DNA repair associated)
- KLK6 (kallikrein related peptidase 6)
- CTNNB1 (catenin beta 1)
